Organism: Homo sapiens
Source: Gene Ontology annotations
Aspect: biological process
Evidence codes: IEA electronic annotation; IEP expression pattern; TAS traceable author statement

Genes annotated directly (5):
- IL7R (interleukin 7 receptor): involved in, TAS PMID:9495344
- KPNA1 (karyopherin subunit alpha 1): involved in, TAS PMID:8052633
- KPNA2 (karyopherin subunit alpha 2): involved in, TAS PMID:8016130
- RTEL1 (regulator of telomere elongation helicase 1): involved in, IEA
- SMARCAD1 (SNF2 related chromatin remodeling ATPase with DExD box 1): involved in, IEP PMID:11031099

Further genes annotated to more specific terms (121):
ABL1, ACTB, ACTL6A, ACTR2, ANKLE1, ARID2, ATM, BLM, BRD8, C1QBP, CGAS, CHEK1, CLCF1, CREBBP, CSNK2A1, DMAP1, EP400, EPC1, EPC2, ERCC6, FANCB, FBH1, FIGNL1, FIRRM, FUS,
H1-0, H1-1, H1-10, H1-2, H1-3, H1-4, H1-5, H1-6, H1-7, H1-8, H1-9P, HDGFL2, HELB, HELQ, HMCES, IL10, IL4, ING3, KAT5, KDM1A, KHDC3L, KLHL15, KMT5A, KMT5B, KMT5C,
MAD2L2, MAGEF1, MBTD1, MEAF6, MLH1, MORF4L1, MORF4L2, MRE11, MRGBP, MRNIP, MSH2, MSH3, MSH6, NBN, OOEP, PARP1, PARP3, PARPBP, PAXIP1, PELI1, PIAS4, PLK1, PMS2, POLQ, PPP4C,
PPP4R2, PRDM9, PRMT1, RAD50, RAD51, RAD51AP1, RADX, REDIC1, RIF1, RNF126, RNF8, RPA2, RUVBL1, RUVBL2, SENP3, SETD2, SHLD1, SHLD2, SHLD3, SIRT6, SKP2, SLC15A4, SMCHD1, SPIDR, SUPT6H,
TERF2, TERF2IP, TEX15, TFRC, TGFB1, TIMELESS, TNFSF13, TNFSF4, TP53BP1, TRRAP, UBQLN4, UCHL3, USP51, VPS72, WAS, WDR48, WRAP53, YEATS4, ZCWPW1, ZNF365, ZSCAN4

GO term: regulation of DNA recombination
Any process that modulates the frequency, rate or extent of DNA recombination, a DNA metabolic process in which a new genotype is formed by reassortment of genes resulting in gene combinations different from those that were present in the parents.
Identifier: GO:0000018
Parent terms: is a regulation of DNA metabolic process
Regulates: regulates DNA recombination
Child terms with annotated genes: regulation of mitotic recombination (5); regulation of reciprocal meiotic recombination (3); regulation of double-strand break repair via homologous recombination (83); regulation of isotype switching (23); negative regulation of DNA recombination (47); positive regulation of DNA recombination (67); regulation of DNA recombination at telomere (2)
